# MSaaaaapa

Organism: Caenorhabditis elegans
Source: Alliance of Genome Resources curated wild-type expression

embryonic cell

Genes expressed here (2):
- elt-6 (Transcription factor elt-6): (Nematoda Life Stage, in situ reporter) PMID:11532911
- egl-18 (Putative transcription factor egl-18): (Nematoda Life Stage, in situ reporter) PMID:11532911

Identifier: WBbt:0006202
Parent terms: is a embryonic cell
